Organism: Candidozyma auris
Source: Gene Ontology annotations
Aspect: molecular function
Evidence codes: IEA electronic annotation

Genes annotated directly (2):
- B9J08_002385: enables, IEA
- CJI97_000052: enables, IEA

GO term: uracil DNA N-glycosylase activity
Catalysis of the cleavage of the N-C1' glycosidic bond between the damaged DNA base and the deoxyribose sugar, releasing a free base and leaving an apyrimidinic (AP) site. Enzymes with this activity recognize and remove uracil bases in DNA that result from the deamination of cytosine or the misincorporation of dUTP opposite an adenine.
Identifier: GO:0004844
Synonyms: uracil-DNA glycosylase activity
Parent terms: is a deaminated base DNA N-glycosylase activity
